Organism: Homo sapiens
Source: Enrichr library lncHUB lncRNA Co-Expression
Set type: genes whose expression correlates most with the named gene across public RNA-seq samples
Resource: https://amp.pharm.mssm.edu/lnchub/

Genes (100):
HYCC2 SHPRH RC3H1 KMT2C SFT2D2 DNAJB14 PDK1 VPS13C ANKRD36B FSIP2 VPS13A TAS2R3 N4BP2L2 TAS2R13 UBN2 BIRC6 USP45 GPR52 KANSL1L WDPCP SREK1 TAS2R19 NOTCH2NLA ARHGAP5 CXCL8
PHC3 PUS7L ZNF611 ANKAR MAP3K2 TAS2R50 MYSM1 ZNF267 SPDYE16 ANKRD36C TAS2R31 SPDYE5 SPINT4 TAS2R46 LCOR AGO3 SPMIP2 ADAM20 ZNF460 DIP2C-AS1 MON2 FNDC3B DGKH INO80D ANKRD61
CD200R1L SLC30A7 SMG1 GPR82 MYO9A GDAP2 MBD5 TAS2R4 POU5F2 ZNF292 ANKRD36 TET2 GPR18 KIAA0825 NFAT5 TYW5 WFDC13 ZNF451 CHD9 TAS2R43 TMEM161B TAS2R20 SLC60A2 VMP1 GCNT7
VPS13B TRIM13 NABP1 OCLM DSPP SPDYE1 SUMO4 CCDC7 INTS6 ATXN1 WASHC4 RO60 PBOV1 HAPSTR1 XRN1 ATM WDR74 PTAR1 RASA2 SLC9C1 C11orf65 TAS2R30 BRWD1 KCNRG LNPEP

Gene set: HIF1A-AS3
